# regulation of G2/M transition of mitotic cell cycle

Organism: Homo sapiens
Source: miEAA, miRPathDB GO Biological process mature

microRNAs (14):
- hsa-miR-100-5p
- hsa-miR-15a-5p
- hsa-miR-16-5p
- hsa-miR-186-5p
- hsa-miR-192-5p
- hsa-miR-193b-3p
- hsa-miR-196b-5p
- hsa-miR-200c-5p
- hsa-miR-210-3p
- hsa-miR-215-5p
- hsa-miR-331-3p
- hsa-miR-378a-3p
- hsa-miR-550a-3p
- hsa-miR-92a-3p
